abducens nucleus development (GO:0021742)
Mus musculus, miEAA, GO Annotations indirect mature

microRNAs (12):
- mmu-miR-758-3p
- mmu-miR-451a
- mmu-miR-19b-3p
- mmu-miR-466o-3p
- mmu-miR-17-5p
- mmu-miR-1b-5p
- mmu-miR-26a-5p
- mmu-miR-377-3p
- mmu-miR-425-5p
- mmu-miR-466m-3p
- mmu-miR-301b-3p
- mmu-miR-466f-3p
